# cyclin-dependent protein kinase holoenzyme complex

Organism: Mus musculus
Source: Gene Ontology annotations
Aspect: cellular component
Evidence codes: IBA biological aspect of ancestor; IEA electronic annotation; IPI physical interaction; ISO sequence orthology; ISS sequence or structural similarity

Cyclin-dependent protein kinases (CDKs) are enzyme complexes that contain a kinase catalytic subunit associated with a regulatory cyclin partner.

Genes annotated directly (13):
- Ccny (cyclin Y): part of, IPI PMID:19524571; IEA; ISO
- Ccne1 (cyclin E1): part of, IPI with Cdk2 PMID:12970760
- Pcna (proliferating cell nuclear antigen): part of, IPI with Cdk4 PMID:12970760; IPI with Cdk2 PMID:12970760
- Ccnd1 (cyclin D1): part of, IPI with Cdk4 PMID:12970760; IPI with Cdk4 PMID:19767775; IBA; IEA; 1 more
- Cdk4 (cyclin dependent kinase 4): part of, IPI with Pcna PMID:12970760; IPI with Ccnd1 PMID:12970760; IPI with Cdkn1a PMID:12970760; IEA; 1 more
- Cdk11b (cyclin dependent kinase 11B): part of, ISO; ISS
- Cdkn1a (cyclin dependent kinase inhibitor 1A): part of, IPI with Cdk4 PMID:12970760; IPI with Cdk2 PMID:12970760; IBA; IEA; 1 more
- Ccnq (cyclin Q): part of, ISS; ISO
- Cdk14 (cyclin dependent kinase 14): part of, IPI PMID:19524571; IBA; IEA; ISO
- Cdk10 (cyclin dependent kinase 10): part of, ISS; ISO
- Ccnl1 (cyclin L1): part of, IEA; ISS; ISO
- Ccnl2 (cyclin L2): part of, IEA; ISS; ISO
- Cdk2 (cyclin dependent kinase 2): part of, IPI with Pcna PMID:12970760; IPI with Cdkn1a PMID:12970760; IPI with Ccne1 PMID:12970760; IBA; 2 more

Genes annotated directly: part of, IEA; ISO (7):
Cdk7 Ccna2 Cdk5r1 Mnat1 Ccnc Cdk8 Ccnh

Genes annotated directly: part of, IBA; IEA; ISO (6):
Ccnd2 Ccnd3 Cdk1 Cdk16 Cdk5 Cdk6

Genes annotated directly: part of, IBA (16):
- Ccno (cyclin O)
- Cks1b (CDC28 protein kinase 1b)
- Cks2 (CDC28 protein kinase regulatory subunit 2)
- Cdk18 (cyclin dependent kinase 18)
- Cnppd1 (cyclin Pas1/PHO80 domain containing 1)
- Ccni (cyclin I)
- Ccnjl (cyclin J-like)
- Ccnb3 (cyclin B3)
- Ccnb2 (cyclin B2)
- Cdk15 (cyclin dependent kinase 15)
- Ccnj (cyclin J)
- Cdk17 (cyclin dependent kinase 17)
- Ccng1 (cyclin G1)
- Ccnf (cyclin F)
- Ccng2 (cyclin G2)
- Cdk9 (cyclin dependent kinase 9)

Further genes annotated to more specific terms (26):
Ccnt1, Ccnk, Gtf2h1, Gtf2h3, Bccip, Psmc5, Ccne2, Rb1, Gtf2f2, Med13, Brd4, Cdkn2d, Ccna1, Ercc3, Cdk19, Ercc2, Cdk12, Ccnb1, Gtf2h2, Gtf2h4, Cdk13, Med12, Gtf2h5, Snw1, Ccnt2,
Tex24

Identifier: GO:0000307
Synonyms: CDK holoenzyme
Parent terms: is a serine/threonine protein kinase complex
Child terms with annotated genes: cytoplasmic cyclin-dependent protein kinase holoenzyme complex (2); cyclin K-CDK12 complex (2); cyclin K-CDK13 complex (2); nuclear cyclin-dependent protein kinase holoenzyme complex (28); cyclin A2-CDK1 complex (2); cyclin A1-CDK2 complex (2); cyclin A2-CDK2 complex (3); cyclin B1-CDK1 complex (2); cyclin D1-CDK4 complex (2); cyclin D2-CDK4 complex (3); cyclin D3-CDK4 complex (2); cyclin D1-CDK6 complex (2); cyclin D2-CDK6 complex (1); cyclin D3-CDK6 complex (2); cyclin E1-CDK2 complex (3); cyclin E2-CDK2 complex (2); cyclin L-CDK11 complex (3)
